Organism: Mus musculus
Source: Gene Ontology annotations
Aspect: molecular function
Evidence codes: IEA electronic annotation; ISO sequence orthology

Genes annotated directly (1):
- Gfus (GDP-L-fucose synthase): enables, IEA; ISO

GO term: GDP-mannose 3,5-epimerase activity
Catalysis of the reaction: GDP-mannose = GDP-L-galactose.
Identifier: GO:0047918
Parent terms: is a racemase and epimerase activity, acting on carbohydrates and derivatives
